pars intercerebralis primordium
Drosophila melanogaster, FlyBase phenotype annotations (phenotypic class, or the anatomical structure affected)

Primordium of the late embryonic pars intercerebralis. At stage 12, the primordium of each hemisphere forms a narrow cluster of approximately 40-50 cells, in the antero-medial procephalon, behind the furrow that separates the procephalon from the clypeolabrum. The primordium then invaginates from the procephalic ectoderm between stages 11 to 13. During stages 13 to 14, the invagination pinches off the surface ectoderm and forms small vesicles in between the outer epithelium and the brain surface.

Identifier: FBbt:00005511
Parent terms: is a developing embryonic structure; is a primordium; is a anterior ectoderm derivative; part of central brain primordium

Genes whose perturbation gives this phenotype (3):
- tll (tailless): tll<l49> PMID:17070515
- oc (ocelliless): oc<76> PMID:17070515
- fkh (fork head): fkh<6> PMID:17070515
